ZNF224 (zinc finger protein 224)
Homo sapiens, ChEA3 tissue library, muscle

Content: genes co-expressed with the factor in samples of this tissue

Co-expressed genes (300):
EFHC1, ZNF37BP, CLN5, ZNF37A, PGBD2, SRD5A1, DDHD1, FCRL5, INTU, TEX9, SFT2D2, CCDC169, TBC1D32, CFAP69, B4GALNT2, ZNF780A, TRAPPC3L, CEP43, NXNL2, SPTLC3, FBXO15, SCD5, ACSM2A, ZNF562, CCDC144A,
CYB5R4, DELEC1, ZNF471, MTRFR, SPEF2, TPH2, ZSCAN30, CYP46A1, SULT1C5P, IGFL4, CCDC122, PUS7L, LCLAT1, ODF2L, ZDHHC15, ZNF519, ZNF480, IQCF3, ATXN3, AL023806.1, CCDC30, CPN2, ALPK1, SPATA6L, RPAP2,
NOPCHAP1, KYNU, CTD-2311M21.2, ADAM32, FRK, ERVW-1, CLLU1, KLRD1, IYD, C4BPB, ZNF470, APOL4, C12orf76, CHP2, UTS2B, DYNAP, PDE6A, CCDC125, FAM228B, CSMD3, THUMPD1, WHAMMP2, RP11-749H20.3, ZC3H11D, MIPOL1,
GALR1, CA5B, ALG11, RP11-646I6.3, FAM241A, RP11-536C10.3, CCDC148, WTIP, WDPCP, POTEC, SLFN12L, HLA-DQA1, TIGD1, TCAF2, ZNF670-ZNF695, STK33, XRCC2, MMS22L, GLB1L3, FSIP2, BLOC1S6, KIAA1328, POU5F2, RP11-124L9.2, ATP9B,
ASTN2, KPNA5, ANKRD36BP2, EFCAB6, USP33, GOLGA2P11, ADGRF1, PCDHA4, ADH4, SLC14A2, TMEM45A, LRRK1, CCDC171, NME7, REDIC1, GOLGA2P5, ASB3, WHAMMP3, SUCLG2P4, HELB, B3GAT1, OLA1P3, ZNF493, SLC27A5, RAD51D,
TPK1, UNC80, TESPA1, SULT1B1, C8orf34, NIBAN3, AC008072.1, RP11-169L17.3, OPRM1, ARHGAP15, OR11A1, TBC1D8B, DNAH7, SCN1A, OPHN1, ZNF347, EFCAB3, PPIP5K2, SERPINA10, TCTN1, NPAP1, PRDM5, TMEM212, GSTO2, MAB21L3,
INO80C, RP11-74M13.4, CTD-2554C21.2, PACRGL, CYP3A5, FAM111B, AP002962.1, HTN1, RP11-241F15.3, CNGB3, ANKRD20A3P, RP11-308D16.2, RP11-455G16.1, KMO, FAM120C, ZNF788P, ORC4, ABHD12B, PATE4, CDKL5, XAF1, ANXA13, AP000705.8, RGSL1, ZNF426,
RDH16, EPPIN, RP11-307A17.2, RP11-203I2.2, DCDC1, SZT2, FAM47E, POU2AF1, PLEKHD1, KCNV1, ADAMTSL3, CCDC144BP, TMC2, FTO, ZKSCAN3, ACSBG1, ZNF585B, KCNMB3, GVQW1, SCML4, SHC4, HHLA1, HLA-L, ATP10B, FBXO24,
ACSM2B, ABCC13, MORC4, FOXL2NB, FAM9B, SHISA9, PRDM7, GCSAML, CFAP54, SIGLEC8, FAM135B, EYS, CYSLTR1, ATP5MGL, KIAA2012, PIK3C2G, PARP15, ITK, CECR7, RGS13, CHMP1B2P, RP11-10O17.1, XKR4, ZNF571, KLF8,
PLA2G4D, EFCAB12, PDZD9, RASEF, CYB5R5, ZNF225, USH2A, PPIAL4G, NTRK3, OR7D2, MOBP, RGR, LTO1, TEX35, FGF13, LDHAL6CP, HSD17B2, FAM221A, DPY19L2P2, C2orf81, RILPL2, RP11-226E21.4, TTC34, MGAT4C, TMEM106B,
CD226, ZNF773, ADGRG4, RP1-274L7.4, FCRL3, ZNF26, HYDIN, SLC22A25, RNASEL, RP11-153M7.3, FMO5, TRPC5, NAPG, KIR3DX1, NEGR1, NAALADL2, GRAMD4P3, REL, RFX4, CRYBB2P1, MTCO1P1, SMAD2, C12orf60, FAM227A, CHIAP2,
ABCA13, REXO1L1P, SSTR2, MTAP, GABRR3, ZNF200, KSR2, AKR1B15, ANKRD20A8P, DNM1P46, DNTTIP2, LECT2, KLHL6, SCGB3A2, LRTM3, GNRHR2, LRRC57, SCIN, NPFFR1, AMER2, FOXD4L5, C4orf36, SCG3, RP11-341D18.2, RP11-313J2.1
